Compounds and their targets, Probes & Drugs
Organism: Homo sapiens

IN01001: PARP1 (biochemical pActivity 8.5)
PD174791: PARP1 (biochemical pActivity 8.54; cellular pActivity 8.52); PARP2 (biochemical pActivity 9.7); TNKS2 (biochemical pActivity 6.16)
PD121467: PARP1 (biochemical pActivity 8.55)
MK 4827 (R-enantiomer): PARP1 (biochemical pActivity 8.62); PARP2 (cellular pActivity 7.52); PARP3 (cellular pActivity 7.52)
Nesuparib: PARP1 (biochemical pActivity 8.63); TNK1 (biochemical pActivity 8.29); TNK2 (biochemical pActivity 8.83)
PARP1-IN-33: PARP1 (biochemical pActivity 9.02)
A-966492: PARP1 (biochemical pActivity 9.0; cellular pActivity 9.0); PARP2 (biochemical pActivity 8.82)
PARP-1-IN-3: PARP1 (biochemical pActivity 9.6); PARP2 (biochemical pActivity 8.63)
PD188065: PARP1 (cellular pActivity 5.0)
PD182646: PARP1 (cellular pActivity 5.3)
PD182278: PARP1 (cellular pActivity 5.7)
PD179878: PARP1 (cellular pActivity 5.71)
PD183319: PARP1 (cellular pActivity 6.11)
Pyrrolo[3,4-e]indole-1,3(2H,6H)-dione: PARP1 (cellular pActivity 6.12)
PD155214: PARP1 (cellular pActivity 6.26)
PD155213: PARP1 (cellular pActivity 6.44)
PROTAC PARP1 degrader-1: PARP1 (cellular pActivity 6.6)
PD155215: PARP1 (cellular pActivity 7.15)
iVeliparib-AP6: PARP1 (cellular pActivity 7.16); PARP2 (cellular pActivity 7.44)
PD216433: PARP1 (cellular pActivity 7.28)
iRucaparib-AP6: PARP1 (cellular pActivity 7.32)
PD179220: PARP1 (cellular pActivity 7.4)
iRucaparib-TP4: PARP1 (cellular pActivity 7.5)
iRucaparib-AP5: PARP1 (cellular pActivity 7.53)
PD216488: PARP1 (cellular pActivity 7.6)
iRucaparib-TP3: PARP1 (cellular pActivity 7.74)
CEP-6800: PARP1 (cellular pActivity 7.75)
iRucaparib-TP2: PARP1 (cellular pActivity 7.85)
iRucaparib-TP1: PARP1 (cellular pActivity 7.87)
SK-575: PARP1 (cellular pActivity 9.1)
compound 9 [Lin et al., 2023]: PARP1 (inhibitor)
TALAZOPARIB: PARP1 (inhibitor); PARP2 (inhibitor)
m-Methoxybenzamide: PARP1 (inhibitor; biochemical pActivity 4.64)
AMELPARIB: PARP1 (inhibitor; biochemical pActivity 6.25; drug target)
DR 2313: PARP1 (inhibitor; biochemical pActivity 6.76); PARP3 (biochemical pActivity 5.7); PARP15 (cellular pActivity 5.2)
PD006853: PARP1 (inhibitor; biochemical pActivity 7.48); PARP2 (biochemical pActivity 8.15)
Fluzoparib: PARP1 (inhibitor; biochemical pActivity 8.05)
A-620223: PARP1 (inhibitor; biochemical pActivity 8.1; cellular pActivity 8.52); PARP2 (biochemical pActivity 8.3)
BZC: PARP1 (inhibitor; biochemical pActivity 8.22)
AG14361: PARP1 (inhibitor; biochemical pActivity 8.24)
